microRNA set: cellular oxidant detoxification (GO:0098869)
Species: Rattus norvegicus
Database: miEAA, GO Annotations indirect mature

microRNAs (1):
rno-miR-181a-5p
